Phenotype: vacuolar morphology: abnormal
Species: Candida albicans SC5314
Database: Candida Genome Database phenotype annotations
Description: The size, shape, or appearance of the vacuole.

Genes whose perturbation gives this phenotype (37):
- ABG1 (Abg1p): repressible, heterozygous diploid, classical genetics, small, collapsed vacuole in yeast-form; small, fragmented vacuole in hyphal form PMID:15947201
- APS3 (Aps3p): null, homozygous diploid, classical genetics, large vesicles accumulate within vacuole lumen PMID:20870878
- BUD2 (Bud2p): null, homozygous diploid, classical genetics, fragmented vacuoles PMID:33051364
- CLA4 (serine/threonine protein kinase): null, homozygous diploid, classical genetics, fragmented vacuoles PMID:33051364
- CUP5 (H(+)-transporting V0 sector ATPase subunit c): repressible, heterozygous diploid, classical genetics, repressive conditions, doxycycline or tetracycline PMID:23913543
- DHH1 (DExD/H-box ATP-dependent RNA helicase): null, homozygous diploid, classical genetics, enlarged cells containing enlarged vacuoles PMID:40096135
- ERG11 (sterol 14-demethylase): repressible, homozygous diploid, classical genetics, under repressive conditions, cells repressed for ERG11 show vacuolar fragmentation PMID:25666149
- ERG2 (C-8 sterol isomerase): null, homozygous diploid, classical genetics PMID:26231054
- ERG24 (delta(14)-sterol reductase): null, homozygous diploid, classical genetics PMID:26231054
- FAB1 (1-phosphatidylinositol-3-phosphate 5-kinase): repressible, heterozygous diploid, classical genetics, decreased vacuole content PMID:19040629; repressible, heterozygous diploid, classical genetics, enlarged vacuoles, depleted in emerging buds in yeast-like cells PMID:19040629; null, homozygous diploid, classical genetics, vacuoles are enlarged PMID:12117957
- ISW2 (DNA translocase): null, homozygous diploid, classical genetics, vacuoles appear fragmented and reduced in size PMID:42321418
- NBP2 (Nbp2p): null, homozygous diploid, classical genetics, fragmented vacuoles in hyphae, but normal in yeast cells PMID:20383711
- NUS1: repressible, heterozygous diploid, classical genetics, segmented vacuoles with heterogeneous staining PMID:38874344
- PEP7 (Pep7p): repressible, heterozygous diploid, classical genetics, fragmented vacuoles in yeast-like cells PMID:19040629; repressible, heterozygous diploid, classical genetics, increased vacuole content in hyphae PMID:19040629
- PMA1 (H(+)-exporting P2-type ATPase): reduction of function, heterozygous diploid, classical genetics PMID:31143168
- RER2 (ditrans,polycis-polyprenyl diphosphate synthase): repressible, heterozygous diploid, classical genetics, segmented vacuoles with heterogeneous staining PMID:38874344
- RSR1 (Ras family GTPase): overexpression, homozygous diploid, classical genetics, fragmented vacuoles PMID:33051364; overexpression, homozygous diploid, classical genetics, fails to rescue the null mutant PMID:33051364; null, homozygous diploid, classical genetics, fragmented vacuoles PMID:33051364
- VAC7 (Vac7p): repressible, heterozygous diploid, classical genetics, decreased vacuole content PMID:19040629; repressible, heterozygous diploid, classical genetics, enlarged vacuoles, depleted in emerging buds in yeast-like cells PMID:19040629
- VAC8 (protein anchor): repressible, heterozygous diploid, classical genetics, enlarged vacuoles, depleted in emerging buds in yeast-like cells PMID:19040629; null, homozygous diploid, classical genetics, vacuoles are fragmented PMID:16467476; repressible, heterozygous diploid, classical genetics, decreased vacuole content PMID:19040629
- VAM3 (SNAP receptor): repressible, heterozygous diploid, classical genetics, fragmented vacuoles in yeast-like cells PMID:19040629; repressible, heterozygous diploid, classical genetics, increased vacuole content in hyphae PMID:19040629
- VAM6: null, homozygous diploid, classical genetics, exhibits small and fragmented vacuoles that fail to fuse into larger vacuoles PMID:38755250
- VMA10 (H(+)-transporting V1 sector ATPase subunit G): null, homozygous diploid, classical genetics PMID:31542189
- VMA2 (H(+)-transporting V1 sector ATPase subunit B): repressible, heterozygous diploid, classical genetics, repressing conditions (doxycycline), enlarged vacuoles PMID:25038082
- VMA4 (H(+)-transporting V1 sector ATPase subunit E): null, homozygous diploid, classical genetics PMID:31542189
- VPH1 (H(+)-transporting V0 sector ATPase subunit a): null, homozygous diploid, classical genetics PMID:23316054
- VPS11 (tethering complex subunit): null, homozygous diploid, classical genetics, cells lack vacuole PMID:12796286; reduction of function, heterozygous diploid, classical genetics, cells lack vacuole, show vacuolar fragmentation PMID:16215175
- VPS15 (ubiquitin-binding serine/threonine protein kinase): null, homozygous diploid, classical genetics, enlarged vacuoles PMID:24363364
- VPS16 (tethering complex subunit): repressible, heterozygous diploid, classical genetics, diffuse vacuoles in yeast-like cells PMID:19040629
- VPS34 (phosphatidylinositol 3-kinase): null, homozygous diploid, classical genetics, vacuoles are enlarged and electron-transparent PMID:11223944; null, homozygous diploid, classical genetics, vacuoles are enlarged PMID:11065354; reduction of function, homozygous diploid, classical genetics, vacuoles are enlarged
- VPS4 (AAA family ATPase): null, homozygous diploid, classical genetics, vacuoles are enlarged, similar to the class E vacuolar morphology of S. cerevisiae vps4 null mutants PMID:17506830
- VPS41 (Vps41p): null, homozygous diploid, classical genetics, exhibits small and fragmented vacuoles that fail to fuse into larger vacuoles PMID:38755250; repressible, heterozygous diploid, classical genetics, increased vacuole content in hyphae PMID:19040629; repressible, heterozygous diploid, classical genetics, fragmented vacuoles in yeast-like cells PMID:19040629
- VPS51 (Vps51p): null, homozygous diploid, classical genetics, vacuoles are highly fragmented PMID:19700637; null, homozygous diploid, classical genetics, multiple small vacuoles PMID:24363364
- VRP1 (Vrp1p): null, homozygous diploid, classical genetics PMID:20656786
- WAL1 (actin-binding protein): null, homozygous diploid, classical genetics, vacuoles are fragmented PMID:15075276
- YKT6 (palmitoyltransferase): repressible, heterozygous diploid, classical genetics, diffuse vacuoles in yeast-like cells PMID:19040629
- YPT52 (Rab family GTPase): null, homozygous diploid, classical genetics PMID:23709183
- YPT72 (Rab family GTPase): null, homozygous diploid, classical genetics, vacuoles are fragmented PMID:19364843; null, homozygous diploid, classical genetics, exhibits small and fragmented vacuoles that fail to fuse into larger vacuoles PMID:38755250
